Organism: Mus musculus
Source: miEAA, GO Annotations indirect mature

microRNAs (7):
mmu-miR-1192, mmu-miR-495-3p, mmu-miR-339-5p, mmu-miR-290a-5p, mmu-miR-292a-5p, mmu-miR-3065-5p, mmu-miR-425-5p

microRNA set: regulation of primitive erythrocyte differentiation (GO:0010725)
